Organism: Homo sapiens
Source: Enrichr library UK Biobank GWAS v1
Set type: genes mapped to variants associated with a trait
Resource: https://www.ukbiobank.ac.uk/tag/gwas/

Genes (24):
- ABT1 (activator of basal transcription 1)
- APP (amyloid beta precursor protein)
- BTN3A1 (butyrophilin subfamily 3 member A1)
- BTNL2 (butyrophilin like 2)
- DDR1 (discoidin domain receptor tyrosine kinase 1)
- H2BC11 (H2B clustered histone 11)
- HCG27 (HLA complex group 27)
- HLA-B (major histocompatibility complex, class I, B)
- HLA-DMA (major histocompatibility complex, class II, DM alpha)
- HLA-DMB (major histocompatibility complex, class II, DM beta)
- HLA-DOA (major histocompatibility complex, class II, DO alpha)
- HLA-DRA (major histocompatibility complex, class II, DR alpha)
- LSM2 (LSM2 homolog, U6 small nuclear RNA and mRNA degradation associated)
- OR12D2 (olfactory receptor family 12 subfamily D member 2)
- OR14J1 (olfactory receptor family 14 subfamily J member 1)
- OR2B6 (olfactory receptor family 2 subfamily B member 6)
- OR2H2 (olfactory receptor family 2 subfamily H member 2)
- SCAND3 (SCAN domain containing 3)
- TRIM27 (tripartite motif containing 27)
- TRIM40 (tripartite motif containing 40)
- ZNF184 (zinc finger protein 184)
- ZNF391 (zinc finger protein 391)
- ZSCAN31 (zinc finger and SCAN domain containing 31)
- ZSCAN9 (zinc finger and SCAN domain containing 9)

Gene list: Doctor diagnosed sarcoidosis 22133
